Organism: Mus musculus
Source: Enrichr library ENCODE TF ChIP-seq 2015
Set type: target genes near binding peaks of a transcription factor in ChIP experiments
Resource: http://genome.ucsc.edu/ENCODE/downloads.html

Genes (2000):
Zfp593, Irak2, ADSS, Gm11696, Slc27a4, Efnb1, Gyg1, Csnk1e, Brd1, Tmbim1, Snx33, Septin5, H2bc12, Hnrnpu, Ankrd40, Dcbld1, Mef2a, Tmem191, Zfyve21, H1f0, Ldlrad3, Clip1, Ss18, Wee1, Xpo6,
Hat1, H2bc13, Primpol, Capn2, Susd6, Dek, Ppp2r2a, Zc3h18, Atp1b3, Ntn3, Tmem158, Elavl1, Podxl, Nlrx1, Zfp703, Trpm4, Mfsd2a, Vps9d1, Zc3h12c, Bbof1, Lmo4, Mark2, 9530052E02Rik, 2810025M15Rik, Mcm6,
Rgcc, Dcaf10, Anp32a, Chd1, Ndel1, Rexo5, Donson, Tmf1, Tmco4, Brd3, Lrba, Atad2b, H2bc1, Zbtb42, Bzw2, 1700034H15Rik, Mtor, Nxn, Ankrd44, Vasp, Rreb1, Fgfbp3, Phlda3, Usp7, Ctsb,
Ccdc142, Mir210, Dusp16, Atxn7, Anapc13, Mtres1, Uap1l1, Ccl25, Six5, Dennd1a, Map4k3, Macf1, Ulk1, Eif2b5, Auh, Gpc4, Klhl17, Polr3f, Kdelr1, Herpud2, Rrbp1, Spry4, Ptp4a1, Zswim7, Vsig10,
Mir5131, Hoxb13, Tbrg3, Carmil3, 4930577N17Rik, Trim26, Mir7b, Aff4, Ube2e1, Mgat2, Otud1, Eva1b, Scand1, Pxylp1, Eme2, Scaf8, Dgkd, Mon2, Eif2a, Klf13, Rtn3, Rprd1a, Cemip2, Sat1, Copz1,
Marchf5, D930007P13Rik, Papss2, Gdi1, Heatr6, Psmb9, Nipbl, Nfkb1, Arhgef25, Csrnp2, Otud7b, Sppl2a, Ogfrl1, Abhd15, Lpin1, Lmnb1, Vmp1, Scrt1, Cnot4, Surf4, Kcnh4, Rusc2, Bmal1, Gnpda2, Smox,
Ppm1e, Mroh8, Pura, Unc13b, Slc66a1, Tsen54, Kdm7a, Tbc1d1, Eci1, Ptpre, Smarcd3, Rasa1, Arf6, Ago4, Rere, Gm14634, Ttc7, Acap3, Slain2, Atp11b, Ahnak, Man1a2, 1700012D01Rik, Rsph3b, Zdhhc6,
Git2, Ypel3, Prdm2, Socs5, Nrf1, Scaf4, Trp53inp2, Rpap2, Mpp3, Fkbp4, Slc15a4, Ddhd2, Cyp51, Zfp800, Klhl42, Hectd2, Akr7a5, Srf, Mir760, Nhsl3, Npepps, Iqgap1, Spire2, Fam241b, Pank1,
Tmem116, Cib1, Eva1c, Mark4, Septin8, Cbfa2t2, Zfta, Sertad1, Nfam1, Syp, Clec4a2, Plekhm1, Daam1, Numbl, Oser1, Micu1, Cables2, Paf1, Pde12, Azin2, Recql4, Invs, Dcakd, Cux1, Ldlrad4,
Creb1, Ccna2, Nck1, Gbe1, Wdr53, Gatad1, Ccdc38, Sh3bp5, Stk38, Sertad2, Kmt2b, Fam72a, Agap3, Rnpep, 1700123M08Rik, Ncapg, Mturn, Arf2, Ankrd52, Mob2, Dcaf5, Fam43a, Lnpep, Trib1, Jmjd6,
Ncbp2as2, Dact3, Ccdc107, Abcc4, Ankrd50, Arih1, Maff, Rb1cc1, Hmgn2, Lasp1, Slc37a2, Garem1, Dnmbp, Sap30l, Usp3, Slc35d1, Rhot1, Setd2, Pawr, Slc25a22, Kbtbd2, Tspan5, Ube2k, Sh2d5, C2cd2,
Tacc1, Tfdp2, St3gal6, Prdm15, Ttc7b, Kdm6a, Map2k4, Rasl10a, 4833418N02Rik, Agpat5, Cebpa, Sgms1, Zkscan17, Psat1, Nab2, Slc44a1, Wdr26, Nrdc, Mindy1, Rb1, Tmem198, Nfe2, Aff1, Adam15, Rab43,
Espnl, Zfp451, Retreg2, Fnip2, Srgap2, Stx6, Iqcb1, Top2b, Apaf1, Ints12, Zfp318, Kcnh6, Sesn2, Jup, Gls, Gls2, Gnai2, Cdk5rap1, Tbc1d8, Asf1a, Smurf2, Inafm2, Macroh2a1, Herc2, Mpc1, Fnbp4,
Tesk2, Gk, Stox1, Itm2b, 4930593A02Rik, Cd9, Kpna3, Gorasp2, Cdr2l, Miso1, H3f3b, Samd14, Cdc42se2, Lrrk1, Eif5b, Tcf12, 1600020E01Rik, Mkln1, Zfp275, Mrpl57, Aldh9a1, Alg5, Dmwd, Pom121, Map4,
Zfp346, Pigv, Cdk17, Shank3, Hace1, Cldn25, H3c6, Mirlet7i, Dgcr2, Tamalin, Jdp2, Kctd6, Slc12a2, Fbrsl1, Mff, Asph, Dtx4, Galnt4, Med13, Wasl, Sh3rf1, Zfp655, Tecpr1, Nherf1, Erich6,
Dnajc21, Rasa2, Gabbr1, Pxk, Ncbp2, Ctnnbip1, Rbbp6, Foxk2, Nmrk1, Rcn2, Bivm, Ankrd13a, Lrfn4, Erp29, Myo6, Lrrc41, Shoc2, Fbxl14, Bmp1, Eps15, Ephb6, Tmem165, Mxra7, Lin9, Ythdf2,
Niban1, Cpsf3, Tmem60, Hdgf, Ca2, G530011O06Rik, Lrig2, Ehd1, Pxn, Man1c1, Setd7, Ccdc71l, Clcn2, Ccdc92, Minpp1, Plekho1, Man2a2, Kdm4b, Rxylt1, Emc8, Mdp1, Slc6a9, Tmed2, Dop1a, Rhoq,
Slc12a7, Rhog, Pdlim7, E2f3, Cuedc1, Samtor, Rnf215, Sgms1os1, Atp11a, Rbbp4, Ptpmt1, Dnttip1, Zfp398, Ccne1, Castor1, Orai1, 5730455P16Rik, Tmcc2, Tmem64, Aebp2, Clcn3, Mprip, A230020J21Rik, Zfx, Nsmce4a,
Usp25, Gm5069, Lsm14a, E2f5, Ptpdc1, E2f7, Vdac1, 2310057M21Rik, Osbpl3, Gm15708, Fgfr3, Prkce, Hnrnpll, Mgat4b, Rab5a, Dyrk2, Tbcc, Adnp, Ldb1, Skp1, Ubxn2a, Stim2, Ddhd1, Ap3s1, Arpc1b,
Slc6a8, Ddx51, Dicer1, Tram1, Gclm, Herc4, Gm9776, Cystm1, Llgl2, Clcf1, Itgb1bp1, Msantd2, Naa15, Xylt1, Prkar2a, Sav1, Taf5, Habp4, Smarca5, Pear1, Samd1, Siah2, Cmtm3, H2ac1, Itpr2,
Vezt, H2ac12, Fbxl6, Chst11, Sema4d, Nphp3, Pgm1, Pcyt1a, Rmi1, Fmnl1, Psmd14, Sec14l2, Clcn4, Gkap1, Mlh1, Sptlc2, Rnpepl1, Camk1d, Gart, Txndc11, Glis2, Nek2, Sqor, Stk24, Marcksl1,
Tmem131, Stxbp1, Phip, Aven, Cndp2, Epb41l2, Zc2hc1a, Zfp786, Rab2a, Plxnc1, Fbxo4, Fbxo22, Kif20b, Kansl1, Zfp943, Abhd5, Zfp385a, Mob3b, Hcn2, Tor1aip1, Bod1l, Mims2, Bcl2l11, Rbm27, Ywhab,
Trnp1, Sltm, Catsper2, Cbx4, Iqce, Fbxo11, Maml1, Chsy1, Snx13, Taf5l, Foxp4, Atp1a1, Cep85l, Fbxo2, Cep63, Upf1, Cyp2u1, Rflnb, Cebpg, 2810408A11Rik, Lsm11, Gfpt2, Map3k15, Gt(ROSA)26Sor, Reps1,
Cfap298, Zfp622, Hycc1, Parp4, Spsb1, Ints2, Slc7a6, Micu3, Pusl1, Ccdc9b, Zdhhc17, AI837181, Mfsd6, Zdhhc21, Tm9sf3, Mmaa, Nfat5, Trpm7, Map3k3, Extl3, Sgpl1, Ifngr1, Cep350, Slc60a1, Ets2,
Sipa1l1, Mtss2, Ebf4, Myo19, Atp6v1g1, Parp2, Map3k1, Grik4, Pdia3, Wdr5, Sec24b, Ccdc92b, Atp13a2, Desi2, Fasn, Ppp1r3e, Cyria, Osbpl8, Ptbp2, Tent5c, Grsf1, Pitpnc1, Gm15706, Zfp746, Ppfibp1,
Eri2, Ncor2, Camsap2, Mpv17l2, Slc7a8, Nipsnap2, Gpbp1, Shld2, Trim65, Nr2f1os, Ssh1, Ptch1, Glg1, Tmem123, Itpkb, 5430405H02Rik, Zmym2, Svip, Rab5if, Coxfa4l2, Twsg1, Gpat3, Zfp560, Lrp6, Csf1,
Rab10, Fgfrl1, Rasa3, Prr12, Sumo1, Ep400, Slc35e3, Kansl1l, Eloa, Mtbp, Ino80dos, Rock2, Ap1ar, Syngr1, Pikfyve, Cacna1g, Otud3, Ring1, Bcl10, Dld, Mpp7, Pgls, Tbl1xr1, Endod1, H2ax,
Homer1, 4933421O10Rik, Ppp1r9b, Gpn3, Gm13363, Kbtbd8, Smndc1, Hnrnpul1, Apc, Kmt5b, Iars2, Cecr2, Usp28, Rab10os, Rnf11, Nckipsd, Pdp1, Pigs, Xpo4, Fzd9, Pcbp1, Gm20324, Sntb2, Nln, Foxd2,
Cish, Sar1a, Glrx5, Asphd1, Ggps1, Plekhm3, Rapgefl1, Selenot, Adamts3, Tfeb, Zeb1os1, Afg3l2, Pwwp3b, Rnf146, Grhl1, Mapkapk2, Csk, Fbxo44, Efhd2, Gstcd, Pdpr, Pknox1, Sdc3, Hmgb1, Fbxo45,
Nedd4l, Slc2a1, Emd, Gfod2, Trim11, Fbxl17, Pank4, 0610009L18Rik, Rnf141, Dis3l, Gemin7, Pttg1ip, Ralgds, Sem1, Phf20l1, Macir, Rnf14, Med14, Atg2a, Srsf2, Coro1c, Smpd3, Dgcr8, Ap5b1, Snta1,
Slc25a25, 1600014C10Rik, Pten, Hnrnpdl, Coa8, Zfp664, Megf9, Chchd5, Tut7, Foxk1, Idh1, Simc1, Pacsin2, Sbk1, Stom, Rpph1, Enoph1, Cbln3, Cyfip1, Arfgef1, Snx18, Prag1, Nenf, Ostf1, Itpripl2,
Ppp4r1, Zmiz1, Hip1r, Klhl2, Stt3b, Eea1, Aspm, Inpp5f, Vamp5, Ppp3cb, Hey2, Smchd1, Pigl, Eid1, Crppa, Ngly1, Yy1, Ankrd37, Prkag2, Gsdmd, Ccnk, Pik3c2b, AW011738, Lfng, Mkln1os,
Foxo1, Sox12, Bicdl1, Slc7a11, Gsr, Gcfc2, Rps6ka4, Deptor, Lactb, Carnmt1, Nanos1, Dpf3, Smad7, Eef2k, Adap1, Scap, Ofd1, Scrt2, Uap1, Fam199x, Dnmt3a, Pacs2, Ptpra, Gstt1, Utp18,
Arfgef2, Slc45a3, Noct, Tsc22d3, Acvr2a, Slc38a5, Fnta, Rnf19b, Riox1, Gramd1a, Dnajb14, Pptc7, Erbin, Arpc5l, Kras, Npcd, Rtn4rl1, Gng10, Nrtn, Trmu, Cdk9, Fa2h, Usp30, Gm20257, Pim3,
Fam117b, Tbca, Asic4, Sh3kbp1, Msl1, Ap1s2, Otud4, Zdhhc18, Metap1, Arl3, Gpr146, Fli1, Alg10, Prxl2c, Vti1a, Cblb, Mrps18c, 2300009A05Rik, Ugdh, Neurl4, Cnppd1, Osbpl2, Rnaset2a, Ptpn9, Cdkn1b,
Eif1b, Sync, Phlda1, Cep15, Srek1ip1, AW046200, Nudt4, Pld6, Hhat, Ino80, Wdr20, Akap9, Keap1, Bcl7a, Ptpru, Klhl15, Tmem131l, Zfp236, Tsn, C030006K11Rik, Myo1c, Eif4ebp2, Abhd17b, Zfp592, Fam133b,
Rabep1, Myrf, Rab6a, Rnf10, Wnk1, MLL2, Plxnd1, Vps4a, Ubald1, Dag1, Fkbp5, Strip2, Stag2, Ly75, Ndfip2, Cyb5b, Bend3, Opn3, Rps6ka3, Ctdspl, Spast, Dipk2a, BC030336, Tap1, Ric8a,
Pbx3, Sdf4, Slco3a1, Brpf3, Cpq, Spred1, Hnrnpul2, Mcoln1, Zfp407, 6720483E21Rik, Rassf3, B4galnt1, Kyat3, Son, Fancm, Irf1, Gm6793, Smg1, Mybl2, Gda, Zbtb1, Pex6, Wdr77, Map2k3, Hus1,
H2ac4, Ccdc74a, Pik3r1, Trappc2, Tpi1, Tapt1, Ccdc69, Gm4285, Ccser2, Trp53bp2, Nudt16, Klf3, Hsd17b8, 4933439C10Rik, Hmox1, Ticrr, Egln1, Nfkbia, Arid4b, Rpn2, Casd1, Kcmf1, Kbtbd7, Epm2a, Prrc2b,
Tle1, Heg1, Btg1, Hnrnpk, Fzd7, Dcun1d2, Six2, Tmem121b, Sfxn2, Ctcf, Eif2ak4, Dcbld2, Ap3b1, Clcn5, Apoo, Rab11fip2, Tab2, Mir3960, Gpd2, Agfg1, Igf1r, Cdkl5, Yaf2, Apoo-ps, Etnk1,
Slc35b2, Hes6, Bbip1, Adgrv1, Ctnnb1, Bmi1, Trim58, Itsn2, Naa16, Slc4a7, Dedd, Dhcr24, Cited4, Rnf2, Map7d1, Irf2bp1, Dleu2, Dpf1, Cbr1, Icmt, Ino80d, Ska3, Isy1, Mbtd1, B3galt6,
Kcnh2, Camkv, Usp12, Xkr7, Zfp119a, Cgas, Snrpb, Mir5133, Nvl, Rnf166, Dusp2, Ttl, Ttc19, Fhdc1, Hmces, Cep76, Tesmin, Elac1, Glul, Eif4g2, Man1a, Clic4, Zcchc8, Irf2bp2, Acsl3,
AY074887, Zc3h15, Hp1bp3, Usp1, Pde3b, Dennd6a, Arl2bp, Trappc9, Ints8, Plekhf2, Polr2h, Ddx6, Tspan18, Lrrc24, Stxbp5, Katnbl1, Pon2, Zfp281, Ubn1, Wdr82, Sez6l2, 1700056E22Rik, Usp24, Helq, Dvl3,
Homer3, Arglu1, Ica1l, Dnajc3, Prkar2b, Jak2, 1110002L01Rik, Vps36, Rac1, Prune1, Stk26, L2hgdh, Fdx1, Glrx3, Dnajc1, Trafd1, Polk, Ube2i, Ccdc88c, Eef2kmt, Sirt1, Lrpap1, 4930515G01Rik, Piezo1, Rab39a,
Hnrnpd, Dynll1, Fam53b, Dock11, R74862, Kat6b, Arhgef1, Psmd3, Exoc6b, 4930599N23Rik, AI314180, Fam89a, Itga5, D030056L22Rik, Bhlhe40, Tmco6, Khdrbs1, Hsf4, Limd1, Abcb10, Samd10, Zbtb39, Tmpo, Cbx6, Rxra,
Spryd7, Rbm6, Entpd5, Tatdn3, Bag5, Frat2, Usf2, Ppp3ca, Tbc1d7, H2ac13, Slc22a15, Lbr, Rybp, Pou4f1, Mta3, Tprn, Smad4, Sec63, Ddi2, Bcl9, Atp23, Sgtb, 0610040F04Rik, Pim1, Tars3,
Adgrg5, Cggbp1, Uimc1, Cbx1, Setd5, Pex11b, Ankrd33b, Tma16, Tpt1, Znhit2, Plekha3, Ccnyl1, Znrf1, Eeig1, Mboat1, Tcea2, Mrpl13, Drc10, Pias2, Inpp5a, Baiap2, Hnrnph3, Dbf4, Zdhhc20, Mlycd,
Nuak1, Zfp777, Rdh10, Dna2, Smad3, Malt1, 2810408I11Rik, 4732491K20Rik, Plekhg3, Sec22a, Cul4a, Tex2, Frs2, Notch2, Mlf2, Dpy19l1, Ramp1, AA414768, N4bp2, Chst15, Pnrc2, Scaf11, Enpp4, A330009N23Rik, Bbx,
Ccnc, Pdlim5, Carhsp1, Ccdc134, Cyb561, Gm10069, 1110032F04Rik, Naa30, Ccdc50, 1700052K11Rik, Usp9x, Zfp598, Fut4, Stk10, Cbll1, Mib1, Itpr1, Cpsf7, Dlg1, Pigw, Slc35a3, Lgr4, Selenoo, Txndc5, Mir762,
Lrrc8d, Pip4k2b, Susd1, Abhd12, Slc25a21, Rab5b, Golm2, 6820431F20Rik, Ralgapa1, Scarna13, Comtd1, Ssbp3, Phf21a, Wipf1, Celf6, Gclc, Eif4g3, Myl12a, Cep57, Naa25, Plxna1, Mbtps2, Mrpl48, Gm10548, Sufu,
Aco1, 4933406I18Rik, Gphn, Atn1, Kifc2, Anp32b, Dnajc24, Flvcr1, Dpy19l4, Pcbd2, Klhl9, Snrk, Tbc1d12, Il1rap, Smyd2, Mob1b, Zfp623, C2cd2l, Fig4, Rufy2, Fam98c, Psen2, Zc3h7b, Cab39, Exosc6,
Mettl23, Zcchc24, Zfp764l1, Tpcn1, Mrps30, Nol4l, Tnrc6c, Abhd17c, Tatdn2, Fbxo21, Grk2, Ppp2r5a, Fosl2, Gm12359, Smpd1, N4bp1, Phlpp2, Tial1, Rab38, Paqr7, Scyl1, Vdac3, Mir2861, Zfp942, Ube2o,
Pan3, Gtf2a2, Dock8, Gch1, Gm13375, Med12, Ryk, Shb, Ahctf1, Tlnrd1, Cfl1, Erp44, Mgat5, Atxn7l3b, Nwd1, Map3k5, Ube2d1, Manbal, Meis1, Cd55, Paip1, Socs3, Smap1, Fam120aos, Vmn2r29,
Stag1, Socs7, Pank3, Lrrc1, Psma7, Actn1, Stau2, Hic1, Ncs1, Appl2, Gm12669, Cdk13, Gng12, Wwc2, Ranbp3, D630045J12Rik, Nckap1, Ap4s1, Man2a1, Rgs10, Kctd18, Vash2, Sh2b3, Fhip2b, Grk4,
Kat6a, Vrk2, Tmem229b, Tbc1d20, Dnajb2, Sema3f, Zdhhc2, Rpl36al, Kank2, Frs3, Pik3cb, Wdfy3, Ranbp9, Pcmtd1, Togaram1, Adck2, Ncoa7, Chpf, Pdk3, Tbpl1, Lrrc8b, Tm7sf3, Fam3c, Foxo4, Plcb2,
H4c1, Fam216a, Ypel1, Srm, Gtpbp1, Lrp12, Arf3, Fbxl3, Mindy3, Nacc1, Prr3, Pdcd7, H3f3a, Dcaf6, Rest, Ahdc1, Larp1b, Panx1, Glmn, Zbtb8a, Mad2l1, Mast1, H2ac7, Ppp2r5d, Atosa,
Nr2c2, Raly, Bahd1, Ptma, Nudt18, Rcor3, Klhl36, Olfm2, Ptms, Gdpd5, Foxd2os, Snx9, Map3k20, Vps37d, Pih1d2, 4930413G21Rik, H2bc9, 4930539J05Rik, Zfp771, Gm4013, 2610005L07Rik, D17H6S53E, Fem1b, BC030867, Ppp1r2,
Szrd1, Septin6, Tsr3, Phf2, Prorp, Hapstr1, Pfn2, Nfyb, Pomt2, Kat2b, Zfp282, Ndfip1, Rnf185, A230056P14Rik, Snw1, Gsk3a, Snn, Zfand5, Fgd6, Gnl1, Nt5dc1, Pld2, Syk, Ube2d3, Slc22a23,
Dgkq, Tubb4b, Casc3, 3110056K07Rik, Vkorc1l1, H6pd, Cnot11, Klf10, Htatip2, Wbp4, Cltc, Ykt6, Lrp11, Lrp5, Mtfr1l, Plekhh1, Acvr2b, Glud1, Ankle2, Poglut2, Gas2l1, Rab31, Fchsd1, Zfp523, Maip1,
Tgfa, Tyw5, Tmem121, Fbxo28, Ccdc85c, Lrrc14, Mcu, Tmem65, Dnm1l, Sac3d1, Dyrk1a, Dusp1, Epn2, Zdhhc14, Ralgps1, Dusp7, Dexi, Pfkfb3, Dop1b, 5031439G07Rik, Rhd, Rhoa, Plekhm2, Asxl2, Sos2,
Atl1, Trp53rkb, A230028O05Rik, Hmx2, Tiparp, Znrf2, Ei24, Gpat4, Marveld1, Il10rb, Kpna4, Mrpl58, Arl6ip4, Pgpep1, Trim24, Mmgt2, CYHR1, Cers1, Cul3, Gm16897, Ncf1, Tdrd3, Hlx, Scarb2, Mxd4,
Cdk5r1, Gdpgp1, Dusp5, Rprl3, Arln, Dut, Cox4i1, Relt, Ncoa2, AI480653, Tnpo1, Exosc7, Ski, Skic2, Capzb, Trim8, Ttc17, Itm2c, Kif1b, Mms19, Abat, Gm3230, 2900005J15Rik, Ccdc85b, Cpne2, Pros1,
Vopp1, Spata13, Kmt2c, B230219D22Rik, Adcy9, Def6, Abca1, Jade2, Hmgn1, H2bc7, Ube2q2, Ppp1r1b, Tlk2, Myc, Kif3c, Ets1, Actr1a, Med13l, Fbxw8, Phf6, 4933405D12Rik, Mex3b, Prep, Paxbp1, Smad6,
Sdhaf2, Serp1, Mir219a-1, Rif1, Vamp1, Atp2a3, Pla2g12a, Cwc27, Cbarp, 9230114K14Rik, Ezr, Map2k1, Zmynd11, Faf1, Tyro3, Slc25a4, Erf, Yipf6, 6530402F18Rik, Exosc8, Tle3, Syngr2, Nudt3, Lgals3, Epm2aip1,
Trappc8, 2810002D19Rik, Cnot6l, Tbc1d5, Map3k4, Ube3a, Polr2b, Med29, Inppl1, Nop14, Cerk, Ubtd1, Rab15, Tle5, Stk3, Zfhx3, Alg13, Trp53inp1, Kpnb1, Klf11, Espn, Dzank1, Usp6nl, Hpca, Aldoa,
Pias3, Drap1, 1600023N17Rik, Rlim, Alpk3, Mrps34, Zfp882, Dido1, Papss1, Fam120a, Bcl2, Prdm11, Slc25a10, Gm6981, Nr2f6, Cnnm3, Tasor, Sema6b, Mapkapk5, Rmrp, Nelfe, Rnf19a, Rasal2, Shox2, Ckap4,
Rnf149, Pi4k2b, Synrg, Elf1, Paqr4, Oxsm, Ahcyl2, Mir5135, Pcgf2, Pkn2, Edem1, Hoxc10, Dhx15, Zdhhc3, Vwa8, Sik2, Carmil1, Usb1, Gm5475, Api5, Msh6, Pwwp2a, Khnyn, Ube2a, Dram2,
Foxj3, Psma4, Coq10b, Hnrnpab, Klhl12, Epc2, Fnbp1, Dmap1, Ltbr, Phtf2, Crk, Noa1, Slc30a1, Itprid2, Eda, Adora2b, Lrrc8a, Cnbd2, Fzd5, Adam22, Pkd1l3, Gatad2a, Coro7, Parp12, Eml5,
Rhobtb2, Nup50, Tspan14, Zbtb7a, Atrnl1, Ptp4a2, Klf5, Mapk14, 1700084E18Rik, Ptrh2, Capza2, 8430429K09Rik, Med26, Ep300, Per2, Plpp5, Klhl23, Pheta2, Atp2a2, Ptpn2, Srcin1, Supt16, Fads2, Dapk2, Smarcd2,
Lrrc58, Fam171a2, Pink1, Lrrc73, Rwdd1, Zfp319, Slc4a11, Snhg10, Alg1, Mki67, Cmtm8, Phldb3, Usp2, Ccdc88a, Pcm1, Senp2, Hsdl1, Rhot2, Tmed7, Phlpp1, Cmtm4, Enho, Tut4, Slc2a8, Chka,
Dstyk, Pde9a, Ptgs1, Rap1gds1, Pank2, Zfp574, Marchf3, Aggf1, Taf4b, Slc11a2, Pnpla2, Mlxip, Fam78a, Rtn4, Cpeb2, Gm10785, Bmpr1a, B3glct, Socs2, Fem1c, Atl2, Arid1b, Il6ra, Dennd1b, Zfp647,
Tshz1, Gsap, Mboat2, Lpcat4, Kctd20, Cds2, Cd81, Chpt1, Yod1, Kcp, Dync2i2, Rnf169, Eif2b3, H3c7, Ube2n, Nectin1, Ppp1cc, Dnaaf1, Marchf7, Clip2, Sapcd2, Itgav, Zfp276, Hacd2, Dtwd2, Haspin,
1810062O18Rik, Gcn1, Amdhd1, Cert1, Cpeb3, Slc49a4, Arhgap12, Strn3, Rhov, Gnptg, Il6st, Cdkn2a, Secisbp2l, Tgfbr1, Rfx7, Agrn, Utp14b, Dhrs13, Cdkn2c, Nipa2, Vps54, Vav2, Eif4e2, Gars1, Nfatc3,
Bmpr2, Rcn1, Ptpn13, Hps6, Oas2, Ppp2r3c, Zfp267, Rnf216, Ss18l1, Frmd6, Romo1, Wapl, Cln6, Nr2c1, Cul1, 9430091E24Rik, Cept1, Aurkaip1, Phc3, Serinc5, Pstpip2, Zfp995, E2f8, Itch, Ttll11,
Arid4a, Rad54l2, Rnf130, Mars2, Casp3, P2ry1, Tmcc3, Noc4l, Atpaf1, Sorbs1, Thap11, Rrp15, Terc, Eeig2, Tle4, Atmin, Dmac2l, Mrps24, Rictor, Sos1, Gm4890, Tmem37, Usp47, Dmxl1, Ctu2,
Glyr1, Ogfod2, Stimate, Traf3, Gnptab, 2310022B05Rik, Ccnd2, Slc39a8, Dennd4c, Hectd1, Map2k3os, Ksr1, Hddc2, Axin1, Gfod1, Hnrnpa3, Tsc22d2, Hipk1, Parm1, Whamm, P2rx7, Cpsf6, Ebpl, E230016M11Rik, Cbfb,
Sap130, Vezf1, Exosc3, Fxr1, Bcl7c, Setd3, Tnik, Nr2f1, Ankmy2, Zbtb48, Gpx4, Luzp1, Cdc73, Mir3069, Hipk3, Slc25a36, Pcid2, Slc9d1, Pkdrej, Zc3hav1l, Socs6, Prcc, Hprt1, Asah1, Itpka,
Zyg11b, Ccno, Tlcd4, Idh2, Map4k5, BC037032, Pdcl3, Crtc3, Ilkap, C920006O11Rik, Ylpm1, Xrcc3, Abcd3, Naxe, Mir1893, Pip5k1b, Fbxl20, Taf10, Slc12a4, Ints10, Arhgap26, Tmtc4, Dock7, Lrrc75a, Ctnna1,
Dock10, Paqr8, Rassf2, Gdf1, Nfs1, Efr3b, Acsl1, Efna4, Srrm1, Rnf6, Ube2j1, Cnot2, Arfgap2, Cacnb3, Tle2, Psmg2, Zfp212, Slc25a40, Nlgn2, Mcat, Ccnj, Tead3, Senp6, Afg2b, Phf21b,
Brwd1, Slc52a2, Gfus, Cbx2, Zc3hav1, Lemd2, Hmgxb4, Nos1ap, Celf5, Leo1, Atp10d, AU019823, Selenon, Eif1a, Lemd3, Zeb1, Cysltr1, Rnaseh2c, Gm17801, Sdc1, Bcl11a, Nsl1

Set: UBTF MEL cell line mm9
